Organism: Danio rerio
Source: FishEnrichr library Phenotype GeneRIF Predicted zscore
Set type: genes predicted for the term from their co-expression with genes already linked to it

Genes (54):
adgra2 ahr2 ajuba akt2 amotl2a aqp8a.1 cav1 cd2ap cdh5 cemip2 cnn2 creb3l2 csnk1da ctnna1 dock1 dtnba dusp6 ehd1b eomesa ephb4b fgfr1a flii flt1 frem1b gna13b
heg1 hmmr igf2b itgav itpr3 jag2b kdm6ba kdrl kif11 msna mvp myh9a mylipa myo1cb net1 notch1b pak4 pard6gb piezo1 plxnb2a.1 prdm5 rarab rhoua rock2a sele
spry4 trpv4 vclb yap1

Set: protein kinase regulator activity
